Organism: Mus musculus (genes given as human orthologs)
Source: Harmonizome dataset Allen Brain Atlas Adult Mouse Brain Tissue Gene Expression Profiles
Set type: tissue
Association: gene-tissue associations by differential expression of gene across tissues
Measurement: gene expression by in situ hybridization

High expression (1598):
NFXL1 PROKR2 PCDHA10 DPP10 TOP2B RAC2 SOX9 AKAP8L IGSF3 IREB2 ZNF704 MACROD2 ENDOV CAPN6 SRRM4 ZNF202 SIM2 SNAI3 AFG2A H2BC4 CTBS PDLIM5 SERINC5 CDK12 SMARCAD1
RUSC1 METTL2A IST1 MAN2C1 APC CDK13 CETN1 TSHZ1 SYNPR TAFA3 SOX4 H2AC25 NRIP3 RASA2 ABT1 SRSF2 ADAMTS19 NRROS IPO13 SCGN RASA3 C11orf24 LCA5 SMYD1 GAREM1
PCDHGA9 PCDHGA10 ZNF3 PCDHA9 CPA6 FOXN4 PIWIL2 CIB1 DCX MAP7 ZMIZ2 USF2 CCDC57 PTPRO INTS10 UHRF2 BATF2 TMEM243 KDM6B KIF2A ZNF335 KIF2B DCLK2 PHF21A GRAMD2A
RAP2A REV1 HNRNPH1 SIPA1L1 AMIGO1 TET1 IFT27 TGM6 ZEB1 KCNH5 PANX1 TCP11L2 PLEKHA1 PIK3CB SLC12A6 EYA3 TEX38 SCAP YTHDC1 EIF2AK4 RRAGD NUP107 GTF2A1 DLL1 CPNE4
TNPO1 KIF26A PHF6 SIAH2 EML5 KCNK5 METAP1D C8A ADRA1A FGF12 CACNA1D ACTL7A WDR20 DNMT1 SBF2 VSIG2 CHIC2 ZDHHC24 GNG4 UFL1 SARNP DESI1 ANO6 PCDHB8 BPTF
SH3BP4 TMEM39B HMGN1 USP6NL ABR PBX3 FAM171B STX1B IGFBP1 GPSM1 RASA1 RNF212 SLC35G6 TEPSIN CNNM4 SP2 MAP6D1 CACNA1H GUCY2F PCDHA7 ATP6V1G3 GAPT BTBD7 ATXN3 FDXACB1
C11orf96 QRFP PRP4K NTN3 NAA25 B4GALT2 STOX2 ZNF146 GPRC5B MED26 CD22 CDIN1 CIC NDNF KMT2C RASSF8 ZNF583 ZNF512B HACD2 HOXA10 ARX DPP6 BRCC3 ANKRD42 SFI1
DLGAP4 INHBA PTP4A1 JAK2 HCN3 WIZ CLVS1 MEIS2 ZNF469 CDK2AP2 CPNE6 ITGA1 ZNF287 CACNG5 SMARCE1 HNRNPR MALT1 ANKFN1 PLPPR5 RB1 B9D2 FOS GRM8 GRB2 PPM1E
SLC12A9 ANKLE2 SYNGAP1 URM1 TMCO6 PLEKHA5 CFAP77 SLFN12L GID4 CCDC88A CHRNA10 RUNX1T1 KDELR2 LRRC30 KHDRBS1 TLL2 TTYH3 NUP93 FSCN3 GRIP2 SAFB2 TADA3 RADIL HSF1 CDO1
PEBP4 MED13 H1-3 HAT1 KCNB2 RRM2B ALG8 BMP2K LMNB2 TEX35 TCF12 SYMPK ZEB2 GHDC PRMT2IP ANKRD23 BRMS1 PPP3CC CENPE PPM1J H2AC4 AIG1 MCL1 STKLD1 CELF2
CACNG2 ART1 PTPRK CAMSAP3 PLEKHA2 PAX2 CNN3 CEP170 GCDH BTAF1 HOXC8 TSLIG3B RAD17 RBM44 GRIA2 TJP1 CYP8B1 ARF5 CNTNAP3 GLYCTK SMARCAL1 ISOC1 SLC9A9 DSCAML1 CIAO2A
ABHD13 HDAC5 RFC2 PHF3 DACT1 ATAD2 PLCG1 ACVR2B TPH1 PRCP MAMDC2 HTR7 FASTKD3 HHEX TMEM253 PCBP3 CIMAP1C ZP1 ZNRF1 OSBP KIAA0513 PIF1 DLG2 TBX21 IL1RN
PCDHGA11 TCF23 CSDC2 FMN2 POLD3 INO80 GALNTL6 PPP1R16B ZFP1 ACSM4 INCENP CACNA1C LARP7 YBX1 EID2B SLC22A16 MGA KLHL3 PAX6 CNOT9 WDFY1 NPHP1 PLEK ACP3 TSLIG3A
KIRREL2 MS4A13 GIGYF1 UBE2D3 KDM3A UGGT2 ITGA6 RNF223 ABL2 ARID1A ZBTB41 ELFN2 TAS2R13 RAD51C ATP2B4 SKIC3 TLR1 SLC2A12 PITPNM3 C2CD5 SOST TMA7 BAMBI POMT1 TAF15
RAB8A SP8 TAB1 ERVFRD-1 MYBPHL NCAPG2 PSRC1 ZSWIM9 SLC25A19 TRIM6 CD70 ACKR2 COL23A1 MPP2 C1QTNF12 ALX4 LOC102723899 ZFAT ATP11C LATS1 ZDHHC13 CCSAP GARIN5B CSNK1A1 TCFL5
CDS1 MAZ LHX9 CHST4 ZNF266 BCLAF3 SPATA32 TRIM33 NUP214 TBX19 TNF SCGB3A2 KCNH3 ZNF827 CAMK2B CEP89 CTBP2 CBY1 PROP1 ACVR1 OR10V1 ERAS NFATC2 OOSP2 ACIN1
SMARCA4 SIAH1 ARHGEF11 VPS37B STXBP3 NPAS4 QSOX2 TNFRSF8 CCDC169 LCN6 KLHL31 ZC3H11A PHF2 SEMA3A DDX17 DDX6 PCDHB5 IFFO1 IQCC FAM184A CLN6 SLF2 KANK3 CAMK1 NR1I2
MAP2K1 GPR61 MAPKBP1 SEC14L2 KYAT1 ZMYM1 SFTPA1 LGR6 HDAC9 ADAMTS5 PKHD1L1 ADAMTS7 UBE2M PI16 CNPPD1 PPP4R2 SNX7 TLR2 CXorf66 CDC6 TSPOAP1 PPFIBP1 SPMIP8 INTS14 PLEKHH2
WDR19 PTGR1 ROBO2 KCNV1 YES1 KCND1 CLCN1 GP6 ELFN1 LAMA3 EZH2 ZNF516 OTOP1 RNASEL LRRC7 TRAFD1 ZNF32 NSD2 MYF6 FILIP1L GNA14 INPP5J RTBDN ZC3H7B HEYL
PPIC ZNF799 OTX1 CLCA2 SFPQ UMOD TOB1 GLI1 SEC14L1 CACNA1E GNRH1 KBTBD12 CDCA2 CCNT2 MKNK2 DNAL4 GMEB2 MNT SALL1 LRFN3 NAT10 SP3 PTPRN PLAU UBD
SOX12 XRN1 HPSE ZC4H2 MAP3K1 TREM2 CNTLN VAV2 SYNGR4 SSPN TRAPPC3L BEND7 EHF MAIP1 FABP6 SNTG2 NMB CRPPA FBXL14 LUC7L3 CLCN3 PCDHGA1 KIAA0753 STXBP6 IL1A
NAALADL1 SYT17 SYT10 DUOXA2 ZNF205 PLEKHM3 CD19 LTBR C11orf52 CARNMT1 STX2 PPP1R26 BCL11A KCNF1 RBM12B CMKLR1 CDC42EP3 ATP4B LRCH4 CIMIP4 DSC1 DNASE1L2 C5orf47 ARNT FCRLA
FGF4 MXD4 EOMES PCDHA6 SMC3 SEMA6A GAPVD1 GAD1 ZSCAN12 STEAP3 PAN3 TTPAL POLR2A PCDHA4 SERTAD4 CPA2 SYVN1 OIP5 AASDHPPT NCF4 RGR ZWILCH FAM135A RBM15 EIF3E
DMRT1 SENP1 DCAKD RLF ADCY8 PEX26 BMP10 DOT1L CDHR1 GRB14 ITSN2 RMP64 SLC10A6 ZNF608 GCFC2 PLIN1 SNW1 EPO PACSIN2 HS1BP3 HNRNPA2B1 DNAH11 TOB2 NOP14 ZNF316
HUWE1 RPSA CD40LG GCNT1 GLCE HOXC13 LRCH2 ITGAV CNIH4 SCFD2 BUB1B TMEM35A PRRX1 RBM20 LRRC2 INPPL1 DPEP2 CCDC12 SNAPC2 SGCZ BPIFB6 ADGRB1 LPAR6 NUMA1 RC3H1
TMEM52 UBA7 BBS1 SP4 PRDM4 CASK KAT6A UBTF DPPA2 VPS9D1 BTG2 PUSL1 UBALD1 MGMT INTS2 UBE2E3 ALG10 PIGA MCM7 KLF11 GNAI3 PHC1 ZBTB12 KCNK9 KCNJ3
MORN4 EFCAB5 LDHC NBEAL2 RNF216 KRT75 CD200R1L AEBP2 TNFAIP8 DUSP9 FAM20C CLCN7 FLVCR2 TXLNB FPR2 IL20RB EGLN3 ING4 MMS19 EHD2 GNAI1 NEIL1 SLC25A53 SLC17A5 NET1
PCDHGA5 DOCK8 CPSF4 C1orf52 SPATA46 ABCA12 CIMIP6 ACAD10 CLEC10A SHKBP1 NPFFR2 NDUFAF8 ENTPD8 AUTS2 EHBP1 CEP295 VPS37D SYT6 NCOA5 RAB11FIP4 LEO1 ZFTA IRF4 ACOT9 GLDC
SLCO5A1 TMEM236 GABRA5 TNIP3 TIAL1 LYG2 RIOX1 ZDHHC17 MS4A2 MFGE8 SLC12A1 ARFIP1 FASTKD2 OR2V2 CBLL1 TMEM91 TCHP NUP153 NFATC1 ATN1 OVCA2 TNFSF4 PRR16 SNRNP40 BLOC1S3
SLFN5 PM20D1 EFNA4 TRIM24 BBIP1 VWDE DMRTA1 MXD3 CASP16P GPR141 EVI2B TMEM71 AIMP1 MAEL ZBTB5 CFAP69 A3GALT2 COX7A1 STAT5B DFFB SP7 CEP20 ZNF292 IL1RAPL1 GP1BA
LRP2 PTGES METTL27 PCED1A MAPKAPK3 SYF2 CACNB3 ZNF664 MGME1 KDM6A TREM1 MCM3AP PDE6H LIN54 DUSP14 OXTR FST CCDC121 CRMP1 CHRNA3 RINT1 INSYN2A VAMP5 FXN RBFOX2
GRIK3 CLDN4 PPP6R1 PPIL4 TSTD2 MED13L SLX9 CES5A IL6 KY RIPK1 PYCR1 LRRC55 FAM89A DLG1 NUBPL NXPE4 SASH3 CEACAM19 SULT2B1 SH2B2 UBE2E2 CNRIP1 MRPL57 NKAP
EXTL1 UBP1 CYP1A2 TMEM181 BRPF3 GDPD5 TBC1D22B TMC2 PPP1R3C NPR1 TRIM8 TMPRSS15 LRRC63 WDR48 LGR4 SAG JUP AMELY GRIP1 RNF24 PRR29 DPP4 CIRSR ATP12A TNKS2
LGR5 CARMIL1 DDX19A TCF15 SOX30 ZKSCAN5 PSME4 ZNF445 PCDHGA12 LYPLAL1 ANAPC11 MSL1 NR4A1 MED23 TP63 ZCCHC8 MAP10 ELF3 PALM3 TIAM1 ABCB11 PATL1 MBD6 DOCK5 SFMBT1
ZNF646 TBPL1 ACTR5 ZDHHC19 PROK2 SAMD14 BCL2L13 TIMM44 PTDSS2 OTOP2 DMRTC2 SRSF10 ZNF148 TGIF2 TRADD KLHL1 TRDN CD37 SMIM7 SLC16A8 DNM1 KCTD2 PTEN PNPLA1 DDX20
SEC24C POU3F4 RGL1 SHISA7 ZNF235 BRD2 SH3TC1 FIGLA ZNF286A RAPGEFL1 TNRC6B KRT6B CCDC33 SEMA4B YIPF1 BTG1 RNF146 PLP2 FERD3L SH3BGRL2 ZBTB43 TNFRSF10A DNAJB5 CSNK2A1 CBLIF
SNX24 IL36B ZFP36L2 ITGB8 USP43 YPEL4 QKI VAMP3 SHROOM4 DMGDH CACNG4 UQCRQ SIK2 LPCAT1 CABP2 CDKN1A BARD1 XPO5 AMIGO2 CHRNG SCUBE2 EIF4A1 TOP1 PURB ZNF668
AGBL2 RSBN1 SGF29 MBD4 RBM3 SREBF1 PCDHA5 TNNI3K ZC3H4 IL21R PDLIM7 COL24A1 C1QTNF7 TLNRD1 GLTPD2 SMARCD1 FXR2 ATP10B MEI4 PLCB2 ATXN7 SLC1A3 MED22 ACTL6A TXK
FEZ1 PCDH20 PATJ UBALD2 CMIP LCOR JPH2 AADACL4 STK38L ADAM33 FURIN XRCC3 LHFPL3 LIN7C PBK DENND5B HUS1 FAM50A HTR2B BICRA BMPR1A RSL24D1 POGK ACOT4 MAB21L3
LOC728763 SOX6 TXNDC16 SMAP1 RHOBTB3 GLIPR1L2 PI4K2B HEY2 RNF41 MCMDC2 BCOR IKBKG PIM1 SYBU CASP3 MYCBP SIRT4 ZMYM2 RHOQ LALBA HNRNPM DNMT3B DIO3 CENPB PCDHGA4
ZBTB44 UBQLN3 FMO3 ARHGAP33 TNXB LRBA PNRC1 PRIMPOL ASTE1 KRT36 CTDSP1 RNF7 SPATA31G1 NAV1 TBX4 RAP1B SEC14L3 C1orf185 CEP85 THADA SCEL CDH17 CHRM2 GPRIN1 AOC3
JPH4 DLX2 RGS12 PNISR SMPX SRD5A2 SLC16A2 CXADR ZNF513 EPC1 UGT2A1 MARS2 EVI5 LYST CYP20A1 KLHL38 MYOG TTC8 SPMIP10 ZNF276 DRC7 PPEF1 SCAMP2 OR10P1 MED20
HNRNPAB TOMM40 DLX1 CXorf65 EYA1 CYP27B1 ZNF407 C1QTNF4 PRKG1 PSCA RNF169 ASIC1 CD2 PICK1 TCAF1 A4GNT EDNRB HIVEP2 H2BC17 GOLGA1 HEMGN NR6A1 CHD3 TMEM131L NME8
SPAG11B DNAJC24 PHC2 PPP1R3B TRIM40 DLX6 ZKSCAN3 PIP4K2A SUN1 TCOF1 TRIM44 RAPGEF6 ACSF3 MCPH1 C2orf81 BPIFA2 HEPACAM2 NMUR1 CHD8 GRIK5 UNK TRIML1 LLPH CD177 DPM1
CARD6 CALB2 ZNF780A GSDMA NOBOX SPIC CXXC1 KNG1 MMP20 DCLRE1C TRDMT1 CSMD3 ZNF322 VIPR2 SIX2 TRIP13 XPA OR8D4 SLC27A1 MAT2A TM7SF3 ORC4 PPP1R18 ATXN7L2 INS
COMMD10 GORAB GPR149 NDST4 CD300A PGAP3 CNPY1 NEUROD2 ZBTB40 NEK9 CHST14 ZNF778 LRP5 TERB2 C17orf75 SLC25A27 BRINP2 CRB1 GGA2 KCND3 PRSS27 IGFBP5 ZNF236 CNTROB CIMIP5
LOC100506944 GADD45G DHRS3 PDSS2 ANKRD34C KCNH2 MAPKAPK5 KBTBD7 AQR APOLD1 C1orf56 AP3D1 PTPDC1 CRX PSTPIP1 CCNA1 HEATR5B SEBOX CGAS KLF3 PRCC GIPR SESTD1 ZDHHC6 HNRNPH3
CXCL17 ARHGAP6 FBXO43 PSORS1C2 TENT4B POLR1F SLC22A3 PLCE1 OSER1 ZNF777 SLC22A14 INSM1 ZDHHC18 USP30 GMIP TRAT1 PHRF1 NUP85 PIRT DYNLT1 CLIP4 ZBTB7C NUP133 LCLAT1 OR10A2
RASL11B ZNF22 PUS3 SEC22A CDC42EP1 CHST11 DEUP1 CTCF SETDB2 MEX3D AZGP1 ZMYM3 DUS3L SPMIP5 HEXD ARGLU1 TBC1D21 NPHS1 IGLON5 POLG DHRS9 NOCT INTS6 TM7SF2 C6orf120
EEF1AKMT2 HSPA12B LRP8 TXNRD3 ULK1 DGLUCY SPMIP9 KCNA10 XPR1 OR52B2 PRDM1 MSL2 FCER1A KCTD20 TRIM47 TSPEAR ADGRG1 CLASP1 TADA2A MCUB ANKRD29 PRPSAP1 PURG PPT2 CYP3A7
OPA3 STXBP4 LILRB3 NUMB PHIP RAMP2 SLFNL1 PER1 NANOS1 SLC38A9 FGD1 SOS2 ATP6V0D2 FSTL4 PTPRZ1 DDX28 TMEM60 MYO1G ASAP2 ZFP36L1 E2F8 SNUPN ZNF560 SEMA3G PRPH
STK40 DHX29 MYORG PALM STK10 ARG2 CR2 ARHGAP31 HPSE2 TLR7 SLC7A8 CIRBP RAB3B KCTD19 SEMA6C FYB1 USP12 C4orf17 ZNF319 RAI2 SPATA3 C3orf18 TBL1X OPHN1 AGBL5
ZSWIM6 CDC42SE1 CLK4 SOX14 PDE4DIP GSE1 OR4D6 ZC3H3 FGF16 IFT140 PHF14 ZNF710 CSN3 KLHL30 GATA5 TM2D2 NOTCH2 ADGRF2P RALGPS1 RAB19 OSR2 MAP4K1 MRPS25 CD3D CD14
KLHL14 FER1L5 PAK6 DYNLT2B NASP PHF10 TEX46 GRXCR1 BMP1 SALL3 CPM NEK8 SARM1 DGKB CASC3 SLC34A2 CASP14 YDJC PRRC2C DRG1 COMMD3-BMI1 EGR2 HDDC2 RINL METTL24
ATP10A XYLB MIDN CCDC134 MAN1A1 TMCO5A BARHL2 HBP1 CEMIP2 KCNK7 POLR2C STX6 KRT39 PCDH8 SMAD9 FOXJ2 FBXL7 MORN5 SRR BRPF1 CASP8AP2 RORC NUP98 RSPH6A LAS1L
SKA2 MTR CXCL14 MACO1 GALNT7 GCM1 ZMYND11 VWC2L KDM5C ACR PPP2R3A SPACA1 OSGEPL1 TP73 RHPN2 MRPL41 FGF7 PCIF1 DEPDC1B LY6G5C TP53BP2 GTPBP1 FOSB HOXB5 PUM1
MOB3C TCTN2 KCNU1 GPRC5A OR10S1 SCYL2 ITIH1 NPM2 SHC1 GFY FNDC7 C1orf53 TEX2 ECD HIRA GPBAR1 MTO1 TMEM107 C16orf46 CDH1 CDK4 IBTK CNOT11 GNGT1 PFKP
CGGBP1 FBXO7 TEX264 NRG2 LCN8 CPA5 CCDC17 TEX44 TCERG1L ARHGEF1 CCL13 GXYLT2 MYH4 SNRNP200 LMLN DTX3 NECTIN1 SNAI1 TWNK COLEC10 CDKN1B CDCA8 HOMER2 GTF2IRD1 RASA4
FAM163B KRT71 CHTF8 PCDHB15 PHKA1 GSX1 PPFIA1 TFPI2 VSIG1 KCNJ4 GBP5 SPNS3 RAB11A MEN1 JAM2 DLGAP3 SYT1 FANCB POLR3B CRYBG1 NSG2 DUOX1 TNIK CRHR1 RAB3D
DOLPP1 DUSP5 PIK3IP1 MPHOSPH8 SYCE3 TAS2R31 SLC26A5 VCL EHMT1 CHERP SPTY2D1 RNF126 ARHGEF10 CD248 LYPD5 CD300LD TMEM102 ADAM21 FAM229B TMEM151A OR2T6 TMEM131 CHMP2B PRKCA NME7
RSAD1 IKZF4 SCN3B GPR50 GOLGA7B DTWD2 ZNF780B CA11 CDADC1 F2RL3 PCDHGA8 ASIC4 FILIP1 DMAC1 FXYD5 MYBL2 EVX1 STK11IP SULT1B1 DRC5 NAIF1 UPP2 CPLX4 MARK3 LRR1
CCPG1 NTRK2 FSTL5 SLCO4C1 TRPM1 SOBP CHRM1 E2F7 VSIG4 SMAD4 GABRR1 FLVCR1 TRAF3 OXSM CD68 SLC75A1 USP7 DNA2 CLDN19 DGKD XPOT UBQLN4 PIGL LRRC8B TNFSF15
ZNF672 PSPC1 GATC SRGAP3 VAMP7 GPANK1 BORCS8 FAM124A LIPH PLD1 OR6K2 CDKN2A RBM26 PELP1 NABP1 SSC5D ZC3H12A ALKBH1 PLA2G2D RAB23 ITCH PNMA5 TNFRSF19 LRIF1 DGKI
PADI1 HADH GRM2 TMEM221 TASOR MATN3 ABCC9 ZNF775 GDF10 ABRAXAS1 RAD54L2 CD2BP2 QTGAL TET2 GNGT2 CLDN1 SCUBE1 MMP25 TRPC4 RPL7L1 EHHADH IHH ZBTB38

Low expression (41):
ACSL1, ASPG, ETS1, ATP5MC3, RNASE12, FZR1, IKZF1, GTF3C2, SLC27A2, ADAMTS2, NR1D1, DGCR2, DBNL, CTSB, APMAP, NDUFC2, ZNF565, SCNN1G, PIR, PTCHD3, CYP26B1, E2F6, PLIN5, SLC29A1, TRIM28,
KLF7, SEPTIN10, SLBP, WASHC1, DBP, FOXL1, SERPING1, CMTM4, HDAC8, GNPAT, NDN, ACSM3, ZNRF4, ENTREP1, TSC22D4, SMARCA2

Gene set: AOB, internal plexiform layer
